Set: PMC5676990-41598 2017 15145 MOESM5 ESM.xlsx-10 DPI down-Unnamed 0
Species: Homo sapiens
Database: Enrichr library Rummagene signatures
Study: PMC5676990
Set type: gene sets mined from supplementary tables of open-access papers
Resource: https://rummagene.com/

Labelled down (1278):
NEURL4, SDHAF1, MROH1, MRPL11, TGFBR3L, ARHGAP8, FDFT1, PSMG4, SGK1, ZNF48, POLR3E, LPXN, TRIM28, MRPL21, USP10, RALGDS, PLXND1, KDSR, TTC39C, SLC38A1, BAIAP3, NUDT8, TXNRD2, ITPR3, SNX29P2,
SIN3B, ZNF32, EXOSC2, GTPBP10, TPPP, ESRP2, JARID2, PAX5, LMNA, RAE1, ADAMTS6, SLC25A1, XYLT2, CDAN1, PVRIG, DCAF4L2, LAS1L, MTBP, ARL4C, RCC1L, CD8B, ZNF90, SLBP, ACCS, GCN1,
HYI, LUC7L2, BAP1, FXN, LANCL1, SNX8, HIP1R, RNF187, DHX30, RCE1, DDX28, ZBTB5, PKD1, SORBS1, ABHD17A, GRAP, MICAL2, ARHGEF7, EIF3B, PYCR1, PITPNC1, CCDC92, FAM184A, LANCL2, ZFP30,
TMEM259, CIRBP, ENO2, SLC25A13, RBM38, RASGRF2, DTD1, SCRIB, ZNF726, MRPS7, ATP5MC3, RAD54L2, KIF7, SLC7A6, KIFC1, QRFP, DPM3, LSM3, KCTD7, MAP2K7, METTL16, DDX54, XYLT1, ZBTB14, ZNF23,
RPL6, FBXO32, POM121, GATC, FAM3A, OTULINL, MICAL3, CENPT, EFCC1, RPS3A, SRRD, ERAL1, SLC75A1, TMEM126A, SAT2, CHCHD2, RGS1, PLA2G4B, ACACA, TRIAP1, MAN1C1, CDCA7L, LTV1, VIPR1, UXS1,
ZNF732, INSIG1, MTERF2, FCRL1, CEP295, PER3, SEC61G, RGCC, HSD17B10, CNNM3, IRF4, TRMT61A, CPSF4, PEX2, GRPEL2, EHMT1, APBA2, SSNA1, CDK2, RBM19, RPS15, TCTN3, PABPC1, SIMC1, BRIX1,
DOHH, BCR, TCF3, PRDM4, SNU13, GSTP1, DDX51, PLK2, ST3GAL5, MDN1, KIFC2, FNIP2, NUDT19, MRPL14, ALDH18A1, NANP, HPRT1, RPL37AP8, PPP1R16B, CLN6, PTPMT1, FAM133A, SEPHS1, FAHD2A, CRY1,
CASP9, TSPYL4, ANKRD10, SEPTIN3, ARHGEF19, ARHGAP12, DENND6B, INO80B, PDRG1, SLC19A2, TRIB2, SNAPC2, MRPL22, AEBP1, ZNF728, MCRS1, COQ8A, CD6, ZXDB, MFHAS1, LRIG1, KHSRP, SS18L2, ZNF296, WRN,
RPS12, MTERF3, NOX1, CAD, RBM14-RBM4, KLF16, SAMD1, NME1-NME2, LGALS1, CWF19L1, RPS8, PNN, THOP1, RPS21, ADRB1, BLK, GFER, PRMT7, ACTR8, ZNF18, ASB1, ATG4B, TRMT2A, CRTAP, FCF1,
SLCO5A1, URB2, NLRC3, TNFRSF13C, SNAPIN, EXOSC9, ZNF326, GFUS, DEUP1, MZB1, KLHL15, ZNF490, NME2, PHGDH, LRRC10B, NOC4L, JMY, HSPBP1, AEBP2, CD19, SH2B1, NLE1, UBA2, NELFB, ADGRG5,
MMD, MTFP1, EIF2B4, PGP, UTP18, ATP8B2, LRRC41, RHEB, NDUFS3, ZNF639, PHKA2, ZNF496, MPRIP, STMN1, SDHC, NCAM1, RNF122, MAN1A2, SPPL2B, NRIP1, SLC25A4, WDR5, YRDC, DSN1, NR4A2,
CDR2, TESK1, FRG1, RNF141, PEX10, UTP4, PANK3, DDX55, NUMBL, KLHL26, CHAF1A, MIB2, PLCG1, POLRMT, ANKH, NUP210, DUSP2, SEPTIN1, MEX3C, EIF3M, TYW5, LAGE3, MATR3, LRRC58, SURF2,
NAE1, PFDN4, STOML2, MRPS30, BCL2, CTLA4, COQ6, SH2D1A, TOMM20, PACS2, ZNF160, PIGG, SMYD2, TMED3, ZNF598, RABL6, COQ10A, TMC8, ITPA, TSPAN3, RPL10A, ANO9, TSR2, PLEKHG1, SPSB3,
CHKA, NOP58, PLXNA3, NUBP1, ZBTB21, ATP5MC2, SIPA1L3, PLD4, MINK1, GAA, RRP1, NR4A1, HPS4, GOT1, PATZ1, PRR12, GTF3C4, SLC9A6, KCNH3, CTDSPL2, TMEM86A, CHCHD7, AARS2, SBF1, KANSL3,
CIAO2B, FBXO25, HAUS7, THOC3, EPM2AIP1, KCNQ5, NDUFS7, ASB2, FBXO21, STUB1, TUFM, RPS18, LSM6, RPUSD4, PDCD4, RHBDL3, FRMPD3, HSD17B8, NOP14, RRN3, WDFY1, PYCR2, EXOSC6, TAF4B, PTP4A1,
PTRHD1, ESYT2, MTR, AMY1A, RPS27A, ZNF142, LARP4, FAU, PCED1B, BRAT1, GPRASP2, CUTA, DVL1P1, SLC67A2, PRPSAP2, CLSTN1, DVL1, RABGGTB, RPS27, MTX3, TTC7A, BOP1, BDH2, ZFP36L2, TMEM181,
POLR1C, CTBP1, EEF1D, SLC7A1, P2RY10, CD3D, SURF4, URGCP, SLC27A4, VWA8, BMPR1B, MKNK2, NAA11, PABPC4, ECD, PAOX, RNF7, ZNF367, ABL1, RPA3, DNAJC2, FOXP4, TAMALIN, HSPA12B, WRAP53,
CCR6, USP36, PEBP1, ZNF665, EXOSC5, FCRL2, CCSER2, PPAN, TMEM11, EIF3F, MYL11, TFB2M, ZFP82, ICOSLG, GZF1, ZNF219, DCAF1, ADAMTS10, CTSW, NAGPA, FUBP3, TMEM243, ZNF275, MZT2A, SRSF9,
ATG14, ATAD3A, MRPL44, IMP3, APOO, CTC1, BCAT1, TYSND1, RSAD1, ALDH5A1, TONSL, MMS19, VEGFB, RPL11, DNMT3L, MRPS10, ZNF431, SIRT3, RRP1B, THUMPD1, RRM1, RASGRP1, GPR132, NUP133, RHOT2,
DDX49, SNX30, PDHA1, ERGIC3, PINX1, SLC44A2, STRBP, TMEM203, MRPS12, UTP25, USP11, RPL9, SKI, SNX17, ZNF395, POLR1G, RGMB, SEC13, TCOF1, PCNX2, SLC25A17, ARL6IP1, ASPSCR1, GFPT1, TMEM14DP,
POM121B, RBM15, XAB2, AMY2A, RANBP1, MGAT4B, ZBTB10, ALKBH7, NDUFV1, BTG3, LRRC47, RASA4, CUL4A, KLF12, NGDN, POFUT2, RPL18A, POMGNT2, AARSD1, GLS2, LAMB2, PLCL1, N4BP2, SLC22A5, NT5C3B,
NME2P1, SERPINB8, VARS2, CRCP, FANCC, CD8B2, B4GALT7, PABPC3, S1PR1, ZNF524, NCOA5, ANKRD52, UFD1, ABHD12, FRS3, GALNT12, ATAD3C, GGA2, CEBPZ, BMS1, PRKRA, CD83, TMEM160, TMEM147, TAPT1,
PLD3, DCAF4L1, DCAF15, SCARF2, CCN1, ZXDA, RRN3P2, LSM4, INO80C, TGIF1, DDX20, ZSCAN26, TUT4, CPSF1, ESYT3, DNMT3A, ELP6, DUS3L, AFDN, RPS2, UTP15, TELO2, PITPNM1, LIMD1, RNF126,
RRAS2, TP53I13, PUS1, DCTPP1, WDR11, SF3B5, AFF3, RPL37, CEP72, TBP, ABT1, DCTN3, TRRAP, KLHL13, ATP10A, MXI1, CEP43, WDR43, POLR2M, ARVCF, BTAF1, LRRC45, SUCLG2, PRKCQ, RPL7,
FBXW8, BRD9, FCMR, ZDBF2, BTBD6, PUF60, NOB1, MTREX, KLF11, KLHDC4, COMMD1, NOP9, POLR1H, ARFGAP2, TCFL5, ZNF471, SKA1, CAMSAP1, EPS15L1, NUDCD3, FAM53B, ERI3, TGFB1, MRPL57, ABCB1,
PFDN5, RFTN1, AAR2, TPRN, POLR1D, SIRT1, UBFD1, KHK, CDC25B, SREK1IP1, ARL10, APBA3, TREX2, PNOC, MSH5, ZNF878, RHOF, FYN, CLEC2D, ILF2, MED22, NDUFA10, TRAF4, WDR12, ELL3,
CENPB, MYBBP1A, TMEM214, NSDHL, JMJD7, METTL17, ITM2A, PELP1, CARMIL2, PRSS57, RACK1, TOMM7, AMY1C, POLE, BNIP1, BAHD1, TIMM44, ACVR1C, TIMM22, PRKX, SUPV3L1, ZNF696, ITGB7, CCDC107, MTSS1,
FKRP, MARCHF9, ING5, ISY1-RAB43, ACADSB, RPL5, CIAPIN1, MRPS24, RPS23, TRABD, CLNS1A, HLCS, SAP30BP, DDX18, ERCC1, PTCH1, MICU3, CD79B, INTS1, INF2, FUCA2, HSBP1L1, CTDP1, GRWD1, TRIM3,
ZNF865, CRIP1, FADS3, BACH2, ZSWIM7, MOB2, MARCKSL1, STARD7, SIRAL2, TLE1, EME2, LLGL2, EXOSC7, LAMTOR4, AFG3L2, BEX3, NTAN1, ANKRD39, RPL37A, TXNDC5, CENPM, THAP7, EIF3K, ACSS1, RBM4,
TC2N, PIAS2, SSR3, GAMT, RPL13, EEF1B2, ATG16L1, HMGA1, GPN1, POLG, HTR1F, ZNHIT3, MTG1, DUSP4, TMC6, GALT, XPA, RBM14, GPSM1, NT5C, AKR7L, CLDND1, GCOM1, ECSIT, APRT,
ZBTB43, NUBP2, ERRFI1, DPH1, METTL23, TOP3B, KLHDC2, ZNF667, EML3, POM121C, MIEF2, EEF1G, SYTL1, TERF2, AP3M2, CCDC6, KIF27, EIF6, RCAN3, SNX29, AASDH, CAMTA1, CCZ1, ILKAP, NSMF,
GRHPR, ZC3H12D, KIAA1958, GPS1, TLE5, CXCR5, EMC10, IFT122, MFNG, RUSC1, RBFA, ZNF708, SUMF2, LAX1, AMY1B, ACSF2, ATAD3B, POLR1F, BLTP3A, SREBF2, COPRS, BRPF3, GASK1B, MACO1, CCDC50,
TNPO2, MSI2, AIP, ST6GALNAC3, ABHD15, KIAA1328, TTC19, CD86, DUSP22, HDAC10, WBP1, CD3E, PBDC1, TAF6L, MPV17L2, CA9, ALDH16A1, IRS2, POLL, MRPS2, NOP53, SRM, TRAF5, FYCO1, SPG7,
ARFRP1, PRXL2C, GTPBP6, ICOS, CEP192, ZNF777, ZFYVE27, NOXA1, MIX23, MRPL12, NDUFAF5, TSPYL2, MIMS1, ZNF718, ANGEL1, ZNF784, WARS2, RAB11FIP3, USP20, DHX37, GCNT4, ATL2, ISY1, ASXL1, SLC46A3,
PNPLA7, MRPS26, TUBGCP2, AHNAK, FBXO31, TADA1, BRF1, BICDL1, ILF3, GPR174, MXD4, PEX11A, IMP4, TUB, FAM133B, JRK, SKIC8, MCM8, SNRNP25, DNAJC27, DMTF1, RPL38, KLHL36, EEIG1, MTA1,
FOXO1, NUDT2, NUP160, FUOM, CYTH2, INPPL1, DPM1, IDH3B, CLIP4, MAP3K9, CTSH, SLC4A2, PI4K2A, UPRT, SLC35D4, SLC25A5, HSD17B7, TMEM258, ADCY9, FARP2, CD5, PRKCH, HACD2, ATE1, AKT1S1,
PRNP, DNAJC9, TBCD, SH3GLB2, ELAC2, FBXW4, CHN2, SMIM19, RPL34, POLD1, SPHK2, CPSF6, HNRNPH1, GUF1, BEX2, APPL1, IRF2BP1, NUFIP1, PTX4, ITK, MRTO4, HTT, ZFYVE21, MOCS2, ZBED4,
SIVA1, CLUH, REV1, WDR90, TANGO6, BTG1, DGCR8, YPEL2, VOPP1, GPAA1, TTF2, DGKQ, ANKZF1, BAX, ZNF827, RPS29, PEX26, YDJC, MTERF4, FBXO34, GGT7, DRG2, ZDHHC8, ZAP70, ATP2A3,
TSFM, EBF1, CTNNBIP1, RWDD2A, IRF3, TMEM230, EBNA1BP2, EIF2AK3, TOMM40, UBALD1, USP12, SNRPB, IMPDH2, STXBP6, ZNF551, SFSWAP, RASSF7, THYN1, CMSS1, FOXRED1, SLC39A11, FIGNL1, ZNF117, TAF5L, ABHD14B,
WDR74, EXD2, TRIM37, HSPA13, LYSMD2, TMEM14EP, ZBTB46, PTS, NDUFA6, IBA57, NDUFB8, REPIN1, NCAPD3, HUS1, EIF3E, TIMM17A, WDR6, MADD, GNL3, ARMCX4, DDX47, PSKH1, TMEM256, RNMT, AMY2B,
AEN, POLM, NEK8, ARFGEF2, RAD18, KCTD17, ZNF703, TIMM50, KIAA1191, SNRPF, KAT6B, AKAP8, TAF1D, SNRPA1, CIP2A, AKR7A2, KIZ, MRPS9, PCMTD2, DUS1L, ZFP41, FCER2, COPS9, CHCHD2P9, SIGMAR1,
EIF4EBP1, ERCC3, JAGN1, HCST, RPL27, SLC4A7, GSTM2, LY9, TIE1, FKBP2, PMPCA, PDE4A, TRUB2, MRPL37, TXNL4A, ERN1, DCAF13, PPAN-P2RY11, PRR5, ABCG1, ANAPC2, ITFG2, EXOG, PJA1, SENP5,
TGFBRAP1, APIP, GRAPL, PGGT1B, MYZAP, CD40, PRPS1, SSBP4, APTX, SNRNP48, BCL11B, RNASEH1, SYNE4, PATE3, FTO, MED30, XPO5, COMT, TMEM25, PRMT9, MED11, EMD, FCSK, SLIRP, QSOX2,
SNX25, ZNF347, ACSF3, GLO1, PDCD1, ZNF595, NT5DC3, PTBP1, ETAA1, GINM1, PMPCB, DDX50, NME3, SRRM1, CTSF, ANKRD23, ACADS, USP37, DYRK2, ADI1, ANKS3, TMEM67, GLOD4, ID3, TMEM101,
STK25, RUNX3, GDF7, ZBTB20, THG1L, SFRP5, AMIGO1, FITM2, GAN, MIF4GD, RPS6KB2, CD27, CCNQ, RBM17, NUP42, ACTR5, RPS5, LRRC14, SIK1, NOC2L, ZNF511, AKT3, RPL21, RPL23A, LAT,
CDIP1, SPOCK2, IVD, PIGU, TM2D3, OPLAH, ACTR1B, E4F1, SUN1, LSM11, RPL7A, RPLP1, NPAT, ATP5F1A, OSBPL7, HNRNPA0, RNPEP, FOSB, MZT2B, NDFIP1, TUBGCP6, CRY2, PHB2, ZNF346, RTTN,
ELAVL1, ATM, ZNF512B, HACL2, PCBP4, ACAP3, ZIK1, WDR18, RPGR, SCPEP1, MTOR, IPO5, PTGES3L-AARSD1, CTU2, RORA, TBC1D10C, RPL22L1, NEIL2, CCZ1B, ZBTB1, MBD3, PACS1, ZNF469, TOB1, TXLNG,
ALG9, RASA4B, HMG20B, PIN1, PREP, TOX2, MRPS25, ZNF716, DNAJB12, GRK5, NKD2, KDM1A, CD247, PTDSS1, KLHDC1, GOLGA3, RPS14, NR4A3, MAP3K10, TARBP2, ARL6IP4, BRD3, SNRPD2, UTP20, WDR4,
LDB1, ADO, CHTF18, NSA2, ETS1, EEFSEC, DTX3, ARMCX5-GPRASP2, LETM1, LSM7, GEMIN4, CD74, RPL30, CIAO1, AKR7A3, HPS6, BLMH, PDXK, KANSL2, KLHL22, GAL3ST4, RIPOR1, SFMBT2, ZNF770, PRKY,
PRKCI, TSEN54, SNX16, NR1D2, TNFRSF25, PITRM1, HAUS5, APBB2, LRRC56, BCL9L, VPS26B, PAFAH2, QTGAL, DCAF4, ZPR1, STAM, FAHD2B, RNF26, JUND, CD69, RTEL1, LRRC40, ALYREF, SLC25A26, TMEM14C,
OSBPL10, ATXN10, ZNF831, POU2AF1, MFSD6, FDX1, NSMCE4A, APBB1, RPTOR, RPS28, AHR, DEPDC7, RPS6, BEX1, PORCN, DEXI, RPL29, OTULIN, RAD1, TMEM14B, TSC2, NDUFA9, JMJD7-PLA2G4B, EMP3, PLXNA1,
MUL1, ADCK5, TRPV2
